TG(18:3(9Z,12Z,15Z)/20:4(5Z,8Z,11Z,14Z)/20:4(8Z,11Z,14Z,17Z))
Homo sapiens, Harmonizome dataset HMDB Metabolites of Enzymes

Link: http://www.hmdb.ca/metabolites/HMDB55283
Set type: metabolite
Association: protein-metabolite associations by manual literature curation
Measurement: association by literature curation

Genes (34):
- APOA1 (apolipoprotein A1)
- APOA4 (apolipoprotein A4)
- APOA5 (apolipoprotein A5)
- APOB (apolipoprotein B)
- APOC3 (apolipoprotein C3)
- APOE (apolipoprotein E)
- CD36 (CD36 molecule (CD36 blood group))
- CEL (carboxyl ester lipase)
- CES1 (carboxylesterase 1)
- CETP (cholesteryl ester transfer protein)
- CPT1A (carnitine palmitoyltransferase 1A)
- CPT1B (carnitine palmitoyltransferase 1B)
- CPT2 (carnitine palmitoyltransferase 2)
- DGAT1 (diacylglycerol O-acyltransferase 1)
- DGAT2 (diacylglycerol O-acyltransferase 2)
- LIPA (lipase A, lysosomal acid type)
- LIPC (lipase C, hepatic type)
- LIPE (lipase E, hormone sensitive type)
- LIPF (lipase F, gastric type)
- LIPG (lipase G, endothelial type)
- LPL (lipoprotein lipase)
- MGLL (monoglyceride lipase)
- MOGAT1 (monoacylglycerol O-acyltransferase 1)
- MOGAT2 (monoacylglycerol O-acyltransferase 2)
- MOGAT3 (monoacylglycerol O-acyltransferase 3)
- MTTP (microsomal triglyceride transfer protein)
- P4HB (prolyl 4-hydroxylase subunit beta)
- PLB1 (phospholipase B1)
- PNLIP (pancreatic lipase)
- PNLIPRP1 (pancreatic lipase related protein 1)
- PNLIPRP2 (pancreatic lipase related protein 2 (gene/pseudogene))
- PNPLA3 (patatin like domain 3, 1-acylglycerol-3-phosphate O-acyltransferase)
- PNPLA4 (patatin like domain 4, phospholipase and triacylglycerol lipase)
- SLC27A1 (solute carrier family 27 member 1)
